Organism: Homo sapiens
Source: Probes & Drugs

Targets (11):
- GRIN3A (glutamate ionotropic receptor NMDA type subunit 3A): biochemical pActivity 4.31
- SLC1A3 (solute carrier family 1 member 3): cellular pActivity 8.05
- SLC1A2 (solute carrier family 1 member 2): cellular pActivity 7.88
- SLC1A6 (solute carrier family 1 member 6): cellular pActivity 7.4
- GRIN1 (glutamate ionotropic receptor NMDA type subunit 1): biochemical pActivity 4.31
- GRIN2A (glutamate ionotropic receptor NMDA type subunit 2A): biochemical pActivity 4.31
- GRIN3B (glutamate ionotropic receptor NMDA type subunit 3B): biochemical pActivity 4.31
- GRIN2D (glutamate ionotropic receptor NMDA type subunit 2D): biochemical pActivity 4.31
- SLC1A1 (solute carrier family 1 member 1): cellular pActivity 6.92
- GRIN2B (glutamate ionotropic receptor NMDA type subunit 2B): biochemical pActivity 4.31
- GRIN2C (glutamate ionotropic receptor NMDA type subunit 2C): biochemical pActivity 4.31

Compound: TFB-TBOA
